# SRS7 binding targets

Organism: Arabidopsis thaliana
Source: Plant Cistrome DAP-seq (O'Malley et al. 2016)
Assay: DAP-seq on native, methylated leaf genomic DNA
Peaks: 469
Target rule: peak summit from 1,000 bp upstream to 200 bp downstream of the gene start

Genes with a peak near their start (117):
AT2G08986, AT1G03290, TUF, DABB1, REM1, AT4G05553, BSK7, LRX1, CYCA3;4, AT2G07687, bHLH38, AT1G03150, AT2G30530, AT5G11980, PDIL2-3, AT5G46440, AT5G55790, AT3G41762, AT2G43730, AT3G52900, AT3G41768, ASG8, ATL4H, AT4G34770, CYP77A4,
LCR14, AT4G10190, AT3G23245, AT2G01023, AT5G46420, AT4G32265, DGK6, AT5G17110, AT1G76220, AT5G57625, AT5G48270, AT5G39785, AT2G01020, AT5G58495, CDC6, AT5G39770, AT2G23090, AT1G72175, AT3G14560, AT5G44990, JAG, AT3G25150, AT2G27570, AT5G66550, LCB1,
AGL19, AT3G51636, AT2G48160, WAK5, SYP132, AT4G05220, AT3G14840, AT3G43500, AT1G10750, DAL1, AT1G60320, WRKY39, AT3G26470, SCPL12, AT1G63880, AT5G11850, FLA9, AT5G26710, AT1G50450, AT3G41761, XPO1A, NOF1, VSR2, AT5G48860, AT1G01130,
AT2G28270, AT1G16230, AT5G38080, FRUCT5, AT4G10815, AT2G26850, AT3G41979, ACA3, AT5G10200, AT1G68040, PMSR1, CHR42, AT1G76940, XTH24, AT5G66810, AT3G58610, AT3G61550, AT4G34790, AT1G68030, AT4G15520, AT4G00810, AT3G58600, AT5G08075, AT5G20430, AT4G00170,
SBI1, AT3G51640, CLPP5, MEE5, MEE20, AT5G62420, DCF, NAC025, KCS15, AT2G01900, AT2G01021, GAPC2, AT1G75550, AT3G05400, UTr7, AT1G67670, AT1G55260

Family: SRS
Product: SHI-related sequence 7
GEO sample: GSM1925641
